mucinous adenocarcinoma
Danio rerio, Alliance of Genome Resources disease annotations

An adenocarcinoma that derives from epithelial cells originating in glandular tissue, which produce mucin.

Identifier: DOID:3030
Synonyms: Colloid Carcinoma; colloid carcinomas; Mucinous Adenocarcinomas; Mucinous Carcinoma; mucinous carcinomas; mucin-producing adenocarcinoma
Parent terms: is a adenocarcinoma; is a Cystic, Mucinous, and Serous Neoplasms
Child terms with annotated genes: cervical mucinous adenocarcinoma (1)
Evidence codes: IEA electronic annotation

Associated genes (4):
- zfhx3b (zinc finger homeobox 3b): marker via orthology, IEA based on ZFHX3 (Hsa)
- muc2.1 (mucin 2.1): marker via orthology, IEA based on MUC2 (Hsa)
- muc5d (mucin 5d): marker via orthology, IEA based on MUC5AC (Hsa)
- zfhx3a (zinc finger homeobox 3a): marker via orthology, IEA based on ZFHX3 (Hsa)

Further genes annotated to more specific terms (1):
stk11
